Compounds and their targets, Probes & Drugs
Organism: Homo sapiens
Each line gives the genes, then the name.

ADRB1 (antagonist); ADRB2 (antagonist); ADRB3 (antagonist) -> BUFURALOL
ADRB1 (antagonist; biochemical pActivity 7.0) -> H87/07
ADRB1 (antagonist; biochemical pActivity 7.0; drug target); ADRB2 (antagonist) -> LANDIOLOL
ADRB1 (antagonist; biochemical pActivity 7.1); ADRB2 (antagonist; biochemical pActivity 6.0) -> NIHP
ADRB1 (antagonist; biochemical pActivity 8.0); ADRB2 (antagonist; biochemical pActivity 6.2) -> CICLOPROLOL
ADRB1 (antagonist; biochemical pActivity 8.15) -> NDD-713
ADRB1 (antagonist; biochemical pActivity 8.3; drug target) -> levobetaxolol
ADRB1 (antagonist; biochemical pActivity 8.4); ADRB3 (antagonist; biochemical pActivity 6.8); ADRB2 (antagonist; biochemical pActivity 9.26) -> BUNOLOL
ADRB1 (antagonist; biochemical pActivity 8.65) -> NDD-825
ADRB1 (antagonist; drug target); ADRB2 (antagonist) -> METIPRANOLOL
ADRB1 (biochemical pActivity 4.42) -> PD218103
ADRB1 (biochemical pActivity 4.83); ADRB2 (biochemical pActivity 8.36; cellular pActivity 8.13) -> PD133269
ADRB1 (biochemical pActivity 4.92); ADRB2 (biochemical pActivity 4.4) -> N-3-Tolylpiperazine
ADRB1 (biochemical pActivity 5.08); ADRB2 (biochemical pActivity 5.08); ADRB3 (biochemical pActivity 5.08) -> PD160527
ADRB1 (biochemical pActivity 5.72); KCNH2 (biochemical pActivity 4.17); CCR1 (antagonist; biochemical pActivity 8.05; cellular pActivity 8.62) -> BI 639667
ADRB1 (biochemical pActivity 5.88); ADRB2 (biochemical pActivity 5.89); ADRB3 (biochemical pActivity 5.4) -> BROXATEROL
ADRB1 (biochemical pActivity 6.97; cellular pActivity 7.16); DRD3 (cellular pActivity 6.05); ADRB2 (biochemical pActivity 8.21; cellular pActivity 9.1) -> PD129874
ADRB1 (biochemical pActivity 7.2); ADRB2 (biochemical pActivity 7.5) -> PD217720
ADRB1 (biochemical pActivity 8.25); ADRB2 (biochemical pActivity 8.25); ADRB3 (biochemical pActivity 8.25) -> FLESTOLOL
ADRB1 (biochemical pActivity 8.4); ADRB2 (biochemical pActivity 8.4); ADRB3 (biochemical pActivity 8.4) -> FLAVODILOL
ADRB1 (biochemical pActivity 8.55); ADRB2 (biochemical pActivity 8.61); HTR1B (biochemical pActivity 7.25) -> PROPRANOLOL, dl
ADRB1 (biochemical pActivity 8.74); ADRB2 (biochemical pActivity 9.4) -> PD129876
ADRB1 (cellular pActivity 10.1) -> IODOCYANOPINDOLOL, [125I]-
ADRB1 (cellular pActivity 5.6) -> PD217175
ADRB1 (cellular pActivity 5.63) -> PD217003
ADRB1 (cellular pActivity 5.71); ADRB2 (cellular pActivity 5.78) -> CLORPRENALINE
ADRB1 (cellular pActivity 5.8) -> PD217331
ADRB1 (cellular pActivity 6.13) -> PD216733
ADRB1 (cellular pActivity 6.27) -> PD094259
ADRB1 (cellular pActivity 6.3); ADRB3 (cellular pActivity 7.4); ADRB2 (agonist; biochemical pActivity 8.5; cellular pActivity 9.3; drug target) -> MILVETEROL
ADRB1 (cellular pActivity 6.45); ADRB2 (cellular pActivity 8.85) -> OLODATEROL
ADRB1 (cellular pActivity 6.6); ADRB3 (cellular pActivity 8.32) -> Fasobegron
ADRB1 (cellular pActivity 6.67) -> PD217535
ADRB1 (cellular pActivity 6.94); ADRB3 (cellular pActivity 5.3); ADRB2 (cellular pActivity 8.15) -> PD178826
ADRB1 (cellular pActivity 7.05); ADRB3 (cellular pActivity 5.97); ADRB2 (cellular pActivity 7.77) -> PD241956
ADRB1 (cellular pActivity 7.92); ADRB3 (cellular pActivity 5.75); ADRB2 (cellular pActivity 8.92) -> PD178846
ADRB1 (cellular pActivity 8.19); ADRB2 (cellular pActivity 7.89); ADRB3 (agonist, modulator; cellular pActivity 10.5; drug target) -> RAFABEGRON
ADRB1 (cellular pActivity 9.1); ADRB2 (cellular pActivity 9.7) -> PD243221
ADRB1 (inhibitor; biochemical pActivity 7.29); ADRB2 (inhibitor; biochemical pActivity 7.0) -> DICHLOROISOPROTERENOL
ADRB1 (modulator) -> ANISODAMINE
